Organism: Mus musculus
Source: Gene Ontology annotations
Aspect: biological process
Evidence codes: IMP mutant phenotype

Genes annotated directly (1):
- Fgl2 (fibrinogen-like protein 2): acts upstream of or within, IMP PMID:29341118

GO term: negative regulation of macrophage antigen processing and presentation
Any process that stops, prevents, or reduces the frequency, rate, or extent of macrophage antigen processing and presentation.
Identifier: GO:0002617
Synonyms: down regulation of macrophage antigen processing and presentation; down-regulation of macrophage antigen processing and presentation; downregulation of macrophage antigen processing and presentation
Parent terms: is a negative regulation of antigen processing and presentation; is a regulation of macrophage antigen processing and presentation
Regulates: negatively regulates macrophage antigen processing and presentation
